Disease: Cerebral Cavernous Malformations 3
Species: Homo sapiens
Database: DisGeNET, all sources
UMLS: C1864040
Class: Disease or Syndrome

Score 0.3 or more (1):
PDCD10

Score 0.1 to 0.3 (1):
CCM2

Score below 0.1, mostly text-mined (13):
KRIT1, CASP3, CRK, MAPK14, MAPK1, RAP1B, RAP2A, AIMP2, GRAP2, AHSA1, RNF19A, POLDIP2, ERVK-6
